myoclonic dystonia 26
Rattus norvegicus, Alliance of Genome Resources disease annotations

A myoclonic dystonia characterized by onset of myoclonic jerks affecting the upper limbs, progressing to dystonia with predominant involvement of the craniocervical regions, and has material basis in autosomal dominant inheritance of heterozygous mutation in the KCTD17 gene on chromosome 22q12.

Identifier: DOID:0090036
Synonyms: DYT26
Parent terms: is a autosomal dominant disease; is a myoclonic dystonia
Evidence codes: IEA electronic annotation

Associated genes (1):
- Kctd17 (potassium channel tetramerization domain containing 17): implicated via orthology, IEA based on KCTD17 (Hsa)
